Organism: Homo sapiens
Source: Harmonizome dataset Pathway Commons Protein-Protein Interactions
Set type: interacting protein
Association: protein-protein associations from low-throughput or high-throughput protein-protein interaction data
Measurement: association by data aggregation

Genes (535):
ARFGEF1 GOSR2 STX4 VPS37B RHEB USP9X ARHGEF10L COPZ1 STAG2 SNTB2 FERMT1 SCAMP3 TAP2 ERGIC1 VPS16 SIGMAR1 TNK1 ECSIT ARL15 RAB43 SNAP29 XPOT AP3D1 HNRNPU ANAPC10
SMC3 OSBP LYN TRAPPC3 ANAPC13 ARHGEF1 SH3GL2 RANBP1 TAGLN2 MAP1S CLPB COPE FLII MAP2K4 XPO4 SH3GLB1 SCFD2 ANAPC4 NEDD1 SNX13 EXPH5 SEC61A1 RAB5B PIBF1 ERBIN
CDC42SE2 SMAD4 FGD4 KIF11 ANAPC7 TSG101 OXSR1 DGKQ CNOT12 CDIPT EPHB2 ANXA6 GBA1 RB1 CDC20 SNAP23 CAB39 SMC1A BUB1 EXOC1 TBC1D4 GNAQ DDX5 SEPTIN2 RALB
ARL6IP1 VPS45 ARF6 CKAP5 GALC HP YKT6 TRAPPC4 TELO2 GAPVD1 PLEKHF2 RSU1 URGCP HMMR SACM1L NKIRAS2 VPS29 MYPN SEC61B PCYOX1 VPS39 ARL5A VPS51 UBC PLA2G4A
MAPK3 ATG3 XPO7 ARHGAP18 CDC42 RPS6KA4 NF2 STXBP2 MAPK14 FIG4 MAD2L1 HNRNPH1 GADD45GIP1 SEC22B SELENBP1 EXOC5 EXOC4 SCARB2 STK38 RINT1 PIK3R4 VPS33A SHD ZFPL1 VPS52
COPB1 DIAPH1 DDX17 CISD2 AP2A2 ARHGAP17 EPS15L1 SEPTIN8 ABR PTK2 SDF4 GPRC5A HTT ANXA9 COG5 STX5 NSL1 ARHGEF2 SCAMP4 PRKAG1 RAB20 EHD4 CLN5 SNX17 DYNLL1
KLC4 PTPN6 RAP2B STAT1 STX17 SNX12 ERLIN2 KLC1 CDC23 SNAPIN KLC2 SNX3 ABI1 TBC1D1 CDC27 KIFC1 TMED1 AP2A1 WASHC5 ARL8B WDFY3 GRTP1 VPS33B PCTP SH3BP1
VPS11 TM9SF1 BLOC1S2 LAMP2 ARCN1 GTPBP1 DYNC1LI2 PIK3R1 SGK3 EPB41L5 RBX1 MON2 EXOC6 NCSTN STAT5A BLOC1S1 MAPK13 ESPL1 RHOT2 APPL2 PHLDA2 RAB5A RALA ERGIC2 DUSP3
RAB2A LAMTOR3 ARHGAP8 GOLT1B STAT6 RAP1A SCAMP2 CDC26 LMNB1 CLASP2 RPS6KA3 VPS26A SEC61G MVB12A PIGR ARAF BAIAP2 CALCOCO1 HAUS3 VAPA SGF29 WASH2P HGS TRIM29 ATP6V1H
MAP2K2 MOSPD2 IQGAP3 ANAPC16 EXOC8 ACAP2 PTP4A1 ARFRP1 PGAM5 RPS6KA5 SERPINA1 TRAPPC5 DTNBP1 RAB18 ROCK1 CASK VPS36 PLIN3 COG3 IST1 HAUS1 USE1 PITPNM1 ELMO3 AKAP8L
KIF5B STEAP3 ANAPC1 ANAPC5 UBR5 AP2M1 ATR TRIM5 TBC1D17 SLC30A9 DOCK5 CSNK1D VPS28 FGB LAMP1 EXOC3 ARHGEF26 ATP6V1C2 MAPK8 PPP1CA RAB1A SKP1 TAOK3 GSK3B CHP1
VPS25 VAC14 ZW10 MYO6 TAOK1 LEMD3 COG4 HNRNPF SNX1 PPP2R1B PMF1 AP2B1 BICD2 ARHGAP1 TLN1 CCN1 PRKAR2A CALU APOA1 SCYL1 PACSIN2 GOLPH3 SPC24 ADRM1 CCNB2
ANKFY1 SNX8 AGK PRKDC NEK6 TBC1D10B ATP6V1E1 HOOK1 ARFGEF2 CHMP6 WASHC4 CPLX1 PDS5B RCN1 RABL2A NAPG CLTA CALM1 STAM SNX2 BUB1B NAPA PRKAA1 KNL1 DYNLRB1
RAB9A SH2D3A CHEK1 TTI1 ITPK1 WDFY1 CLCN7 PPP2R2A REPS1 NUF2 TTC19 EPB41L2 RANGAP1 RHOT1 RRAS2 CTSA RMND1 HLA-B RHOA VTA1 PTPN9 STX18 RAP1GDS1 PLEK2 VRK1
MMS19 CUX1 PRKAB1 NSF SFT2D2 CDC42BPB CALR MYOF GOSR1 ATP6V0C RIN1 CSNK2A2 PDCD4 DSN1 OSBPL8 GOLGA7 BIN1 AP3B1 MAPK1 SEC31A TBC1D15 EXOC2 GDI2 TRIM28 ODF2L
DYNC1LI1 HAX1 SEPTIN9 IRF9 JAK1 CDK11A NEU1 PTPN1 RAB1B GOLPH3L MOB1B RAB25 ZWILCH PDZD8 SNX5 NF1 ARL2 NAGLU GNA11 DOCK1 VAPB SNX9 PHKA2 BCAP31 RAC1
LANCL1 MAP2K3 STAT5B UNC93B1 RAB8A TBC1D9B RPS6KA1 DOP1B SNX7 NCAPG GBF1 SNX4 OSBPL3 SEL1L MCM2 SNX27 VPS18 COPB2 CDK5 RHOG STOML2 ERBB3 RIC8A STARD7 TTBK2
TUBGCP2 FGA EHD1 TNFAIP8 RHOF PICK1 VPS35 DCTN2 PDS5A KNTC1 SNX15 USO1 NRAS HOOK2 TSC1 AP1S1 VASP AKAP8 CBX3 TF ILK CDC16 PHLDA3 GM2A PCM1
BLOC1S4 AP3M1 STAT3 PLEKHA1 MVP PDE4D RAB3GAP2 BEGAIN AP3S1 CNBP FNBP1L TAP1 ACSF2 ARAP3 DNM1L RAB21 RAB35 STK39 STX7 ATP6V1B2 GOPC PTK2B GOLIM4 SYNJ2BP RRAS
HIP1R STX3 LSG1 MIS12 CIB1 CCNB1 RAB7A NDC80 ZWINT SNX14 CDC42BPG KHDRBS1 SMC4 TXLNA SNF8 ATP6V1A DYNC1I2 SEPTIN7 STXBP3 OSBPL11 PSAP RAB13 STX12 SMAD2 SNX6
WLS XPNPEP3 NEK9 TJP2 SEPTIN11 ASAH1 TGFBRAP1 NAAA BNIP1 YIF1A CDK1 NPR1 ANAPC2 NIBAN2 SCAMP1 LRBA HIP1 SH3GLB2 PPT1 VAMP3 LIN7C RUFY1 PSEN1 ATP6V1D MTOR
MAPKAPK2 EGFR EXOC7 RRBP1 FGD3 PITPNA NUDC PPM1B SYK SEPTIN10

Gene set: SPC25
SPC25, NDC80 kinetochore complex component. This gene encodes a protein that may be involved in kinetochore-microtubule interaction and spindle checkpoint activity. [provided by RefSeq, Jul 2008] (NCBI Entrez Gene Database, 57405)
Link: http://www.ncbi.nlm.nih.gov/gene/57405
